Disease: idiopathic generalized epilepsy
Species: Homo sapiens
Database: GenCC gene-disease validity submissions
Identifier: MONDO:0005579

Genes (1):
- SHROOM4 (shroom family member 4): strong (x-linked, PanelApp Australia) PMID:16249884 PMID:26740508
